# Fetal Development-L2-Lung-Lymphatic Endothelial Cells

Organism: Homo sapiens
Source: Enrichr library Azimuth 2023
Set type: marker genes of a cell type
Resource: https://azimuth.hubmapconsortium.org/

Genes (9):
- IGFBP4 (insulin like growth factor binding protein 4)
- IGFBP7 (insulin like growth factor binding protein 7)
- NRP2 (neuropilin 2)
- PRKG1 (protein kinase cGMP-dependent 1)
- PROX1 (prospero homeobox 1)
- RELN (reelin)
- SELENOP (selenoprotein P)
- STAB2 (stabilin 2)
- TFPI (tissue factor pathway inhibitor)
